enucleate erythrocyte differentiation
Bos taurus, Gene Ontology annotations

The process in which a myeloid precursor cell acquires specialized features of an erythrocyte without a nucleus. An example of this process is found in Mus musculus.

Identifier: GO:0043353
Synonyms: enucleate RBC differentiation; enucleate red blood cell differentiation
Parent terms: is a erythrocyte differentiation
Child terms with annotated genes: enucleate erythrocyte development (2)
Aspect: biological process
Evidence codes: IEA electronic annotation

Genes annotated directly (1):
- CEBPG (CCAAT enhancer binding protein gamma): involved in, IEA

Further genes annotated to more specific terms (2):
NEMP1, PLEK2
